Organism: Arabidopsis thaliana
Source: Gene Ontology annotations
Aspect: biological process
Evidence codes: IEA electronic annotation; IMP mutant phenotype

Genes annotated directly (9):
- DGS1 (dgd1 suppressor 1): acts upstream of or within, IMP PMID:18208519
- ETR1 (Signal transduction histidine kinase, hybrid-type, ethylene sensor): acts upstream of or within, IMP PMID:16961732
- GOX1 (Aldolase-type TIM barrel family protein): acts upstream of or within, IMP PMID:22286136 | involved in, IEA
- GOX2 (Aldolase-type TIM barrel family protein): acts upstream of or within, IMP PMID:22286136 | involved in, IEA
- GOX3 (Aldolase-type TIM barrel family protein): acts upstream of or within, IMP PMID:22286136 | involved in, IEA
- HAOX1 (Aldolase-type TIM barrel family protein): acts upstream of or within, IMP PMID:22286136 | involved in, IEA
- HAOX2 (Aldolase-type TIM barrel family protein): acts upstream of or within, IMP PMID:22286136 | involved in, IEA
- RBOH F (respiratory burst oxidase protein F): acts upstream of or within, IMP PMID:16961732
- RPH1 (resistance to phytophthora 1): involved in, IMP PMID:19170932

GO term: hydrogen peroxide biosynthetic process
The chemical reactions and pathways resulting in the formation of hydrogen peroxide (H2O2), a potentially harmful byproduct of aerobic cellular respiration which can cause damage to DNA.
Identifier: GO:0050665
Synonyms: H2O2 biosynthetic process; hydrogen peroxide anabolism; hydrogen peroxide biosynthesis; hydrogen peroxide formation; hydrogen peroxide generation; hydrogen peroxide synthesis
Parent terms: is a hydrogen peroxide metabolic process; is a reactive oxygen species biosynthetic process
